Gene list: 20388125-TableS1
Species: Homo sapiens
Database: Harmonizome dataset GeneSigDB Published Gene Signatures
Study: PMID:20388125
Link: http://genesigdb.org/genesigdb/signaturedetail.jsp?signatureId=20388125-TableS1
Set type: PubMedID
Association: gene-PubMedID associations by PubMedID of publication reporting gene signature
Measurement: association by data aggregation

Genes (108):
A1BG, A2M, ADGRF5, ASTN1, ATCAY, BMP8A, BPIFB6, CAPN10, CD1E, CDHR1, CGREF1, CHIT1, CHRM4, CLEC11A, CNGB3, CNTNAP3, COL11A1, COL7A1, DACH1, DERL3, DKK4, DLG2, EBI3, EDN2, FCAR,
FHL1, FMR1NB, FPR3, GABRA4, GALNT17, GDPD4, GLRA3, GPX2, HAAO, HAVCR1, HOXB13, HTR1E, IGKC, IL17RB, IL32, IL36R, IL7R, IRX3, KCNH6, KRT6B, LRRC43, LTB, MAGEE1, MMP9, MRGPRX1,
MYH2, NLRP7, NNT, NPY5R, NRAP, NRCAM, NXNL2, OBP2B, OLAH, OR10H3, OR10H4, OR1S2, OR56B1, PARP8, PCDHB1, PDE4DIP, PFN2, PGAP1, PHB1, PIK3C2G, PKHD1, POU4F1, PPID, PPM1L, PRND,
PTCHD1, PTH1R, PTP4A3, PTPN1, RAP1GAP2, ROS1, S100A7A, SIGLEC12, SLC26A10P, SLC26A3, SLC28A2, SLC45A1, SLFN11, SLURP1, SNTG2, SORCS2, SOX10, SPAG11B, SPTB, SYN1, SYT6, TAC1, TAS2R1, TFPI2, TIGD1,
TM4SF1, TMCC2, TP53INP1, UPP2, USP33, VN1R5, WFDC2, ZNF596
